GO term: receptor-mediated virion attachment to host cell
Species: Homo sapiens
Database: Gene Ontology annotations
Description: The process by which a virion attaches to a host cell by binding to a receptor on the host cell surface.
Identifier: GO:0046813
Synonyms: virion attachment, binding of host cell surface receptor
Parent terms: is a virion attachment to host cell
Child terms with annotated genes: entry receptor-mediated virion attachment to host cell (2)
Aspect: biological process
Evidence codes: IDA direct assay; IMP mutant phenotype; NAS non-traceable author statement

Genes annotated directly (6):
- CLEC4M (C-type lectin domain family 4 member M): involved in, IDA PMID:15479853; IDA PMID:32766577
- LRRC15 (leucine rich repeat containing 15): involved in, IMP in interaction with taxon 28285 PMID:18385238; IDA PMID:36228039; IDA PMID:36735681; IDA PMID:36757924
- ICAM1 (intercellular adhesion molecule 1): involved in, IDA in interaction with taxon 44130 PMID:2538243
- ACE2 (angiotensin converting enzyme 2): involved in, IDA PMID:18343844; NAS PMID:30102747; IDA in interaction with taxon 2697049 PMID:32221306; NAS PMID:32225176
- DPP4 (dipeptidyl peptidase 4): involved in, NAS PMID:23831647; NAS PMID:32203189
- GAS6 (growth arrest specific 6): involved in, IDA in interaction with taxon 10245 PMID:21501828

Further genes annotated to more specific terms (1):
- TMPRSS2 (transmembrane serine protease 2)
